Gene set: GOBP_POSITIVE_REGULATION_OF_CELL_CYCLE_G2_M_PHASE_TRANSITION
Species: Homo sapiens
Database: MSigDB 2026.2.Hs, GO biological process
Description: positive regulation of cell cycle G2/M phase transition
Exact source: GO:1902751

Members (26):
PIM1, RRM1, DTL, CDC7, PHOX2B, RRM2B, CCND1, RAB11A, CDC25B, CDC25A, BRD4, DBF4B, FBXO5, CDC25C, RCC2, CDK1, RAD51C, NPM1, SMARCD3, STOX1, CDK4, CCNB1, VPS4B, DYRK3, RAD51B,
ATAD5
